# negative regulation of release of sequestered calcium ion into cytosol

Organism: Bos taurus
Source: Gene Ontology annotations
Aspect: biological process
Evidence codes: ISA sequence alignment

Any process that stops, prevents, or reduces the frequency, rate or extent of the release into the cytosolic compartment of calcium ions sequestered in the endoplasmic reticulum or mitochondria.

Genes annotated directly (2):
- FKBP1B (FKBP prolyl isomerase 1B): involved in, ISA PMID:12508222
- FKBP1A (FKBP prolyl isomerase 1A): involved in, ISA PMID:11341768

Identifier: GO:0051280
Synonyms: down regulation of release of sequestered calcium ion into cytosol; down-regulation of release of sequestered calcium ion into cytosol; downregulation of release of sequestered calcium ion into cytosol; negative regulation of cytosolic release of sequestered calcium ion (Ca2+); negative regulation of cytosolic release of stored calcium ion (Ca2+); negative regulation of release of stored calcium ion (Ca2+) into cytosol
Parent terms: is a regulation of release of sequestered calcium ion into cytosol; is a negative regulation of calcium ion transmembrane transport
Regulates: negatively regulates release of sequestered calcium ion into cytosol
Child terms with annotated genes: negative regulation of ryanodine-sensitive calcium-release channel activity (2)
